Phenotype: phenotypic switching: absent
Species: Candida albicans SC5314
Database: Candida Genome Database phenotype annotations
Description: The ability to undergo a reversible change from one distinct phenotype to another, resulting from changes in gene expression rather than from mutation. Cells in a specific phenotypic state have a distinct cellular morphology, which may be reflected in distinct colony morphology and different cellular properties, such as the ability to mate. A well-known example of phenotypic switching is the white-opaque switch of Candida albicans.

Genes whose perturbation gives this phenotype (7):
- MCU1 (Mcu1p): null, homozygous diploid, classical genetics, mutant lacks GlcNAc-induced switching, but is capable of CO2-induced switching PMID:42543034
- EFG1 (KilA-N domain-containing central transcriptional regulator EFG1): null, homozygous diploid, classical genetics, opaque-to-white switching is not observed, apparently because of the inability to attain white-phase PMID:10692363
- WOR1 (transcription factor WOR1): null, homozygous diploid, classical genetics, white-to-opaque switching PMID:16899543; null, homozygous diploid, classical genetics, white-to-opaque switching PMID:16905649; null, homozygous diploid, classical genetics, white-to-opaque switching PMID:16950924
- TUP1 (chromatin-silencing transcriptional regulator): null, homozygous diploid, classical genetics, white-to-opaque switching PMID:12455984
- SSN6 (transcription regulator): reduction of function, homozygous diploid, competitive growth, remains in an opaque state similar to a null mutant PMID:41910388
- MYO5 (myosin 5): conditional, heterozygous diploid, classical genetics, required for maintenance of the opaque state; ectopic expression of WOR1 rescues the phenotypic swit PMID:22408227
- WOR2 (Zn(II)2Cys6 transcription factor WOR2): null, homozygous diploid, classical genetics, MTLa/MTLa background, white-to-opaque switching PMID:17880264
